# scavenger receptor binding

Organism: Sus scrofa
Source: Gene Ontology annotations
Aspect: molecular function
Evidence codes: IEA electronic annotation

Binding to scavenger receptors, a family of proteins that are expressed on myeloid cells and are involved in the uptake of effete cellular components and foreign particles.

Genes annotated directly (1):
- GBA1 (glucosylceramidase beta 1): enables, IEA

Identifier: GO:0005124
Parent terms: is a signaling receptor binding
